Transcription factor: Smarca4 (SWI/SNF related, matrix associated, actin dependent regulator of chromatin, subfamily a, member 4)
Species: Mus musculus
Database: TransmiR v3, ChIP-seq

Level 1: binding at a predicted promoter (244):
mmu-mir-101a, mmu-mir-101c, mmu-mir-106b, mmu-mir-10a, mmu-mir-1191b, mmu-mir-1199, mmu-mir-12178, mmu-mir-12180, mmu-mir-12181, mmu-mir-12182, mmu-mir-12183, mmu-mir-12185, mmu-mir-12186, mmu-mir-12187, mmu-mir-12188, mmu-mir-12191, mmu-mir-12192, mmu-mir-12193, mmu-mir-12194, mmu-mir-12195, mmu-mir-12196, mmu-mir-12197, mmu-mir-12198, mmu-mir-12201, mmu-mir-12202,
mmu-mir-12203, mmu-mir-12205, mmu-mir-12206, mmu-mir-1231, mmu-mir-124-2, mmu-mir-125b-1, mmu-mir-125b-2, mmu-mir-126a, mmu-mir-1271, mmu-mir-128-2, mmu-mir-129-1, mmu-mir-129-2, mmu-mir-129b, mmu-mir-130c, mmu-mir-132, mmu-mir-133a-2, mmu-mir-135a-1, mmu-mir-135a-2, mmu-mir-135b, mmu-mir-137, mmu-mir-138-2, mmu-mir-142a, mmu-mir-142b, mmu-mir-1668, mmu-mir-17,
mmu-mir-181a-2, mmu-mir-181b-2, mmu-mir-182, mmu-mir-183, mmu-mir-187, mmu-mir-18a, mmu-mir-1901, mmu-mir-1902, mmu-mir-1903, mmu-mir-1905, mmu-mir-1907, mmu-mir-192, mmu-mir-1932, mmu-mir-194-2, mmu-mir-1941, mmu-mir-1945, mmu-mir-1946b, mmu-mir-195a, mmu-mir-196a-1, mmu-mir-196b, mmu-mir-1970b, mmu-mir-1970c, mmu-mir-19a, mmu-mir-19b-1, mmu-mir-1a-1,
mmu-mir-202, mmu-mir-203b, mmu-mir-204, mmu-mir-20a, mmu-mir-212, mmu-mir-219a-1, mmu-mir-21c, mmu-mir-25, mmu-mir-290a, mmu-mir-290b, mmu-mir-291a, mmu-mir-291b, mmu-mir-292a, mmu-mir-292b, mmu-mir-293, mmu-mir-294, mmu-mir-295, mmu-mir-3059, mmu-mir-3065, mmu-mir-3074-1, mmu-mir-3074-2, mmu-mir-3079, mmu-mir-3083b, mmu-mir-3086, mmu-mir-3088,
mmu-mir-3089, mmu-mir-3093, mmu-mir-3100, mmu-mir-3102, mmu-mir-3104, mmu-mir-338, mmu-mir-344-1, mmu-mir-344b, mmu-mir-344c, mmu-mir-344d-3, mmu-mir-344e, mmu-mir-344f, mmu-mir-344h-1, mmu-mir-344h-2, mmu-mir-3473b, mmu-mir-3473c, mmu-mir-383, mmu-mir-3962, mmu-mir-3964, mmu-mir-3966, mmu-mir-3967, mmu-mir-3968, mmu-mir-466i, mmu-mir-466j, mmu-mir-467h,
mmu-mir-484, mmu-mir-486a, mmu-mir-497a, mmu-mir-497b, mmu-mir-5104b, mmu-mir-511, mmu-mir-5118, mmu-mir-5119, mmu-mir-5126, mmu-mir-5129, mmu-mir-5135, mmu-mir-5136, mmu-mir-5615-1, mmu-mir-5615-2, mmu-mir-5620, mmu-mir-5627, mmu-mir-598, mmu-mir-6236, mmu-mir-6240, mmu-mir-6339, mmu-mir-6346, mmu-mir-6347, mmu-mir-6348, mmu-mir-6361, mmu-mir-6367,
mmu-mir-6368, mmu-mir-6369, mmu-mir-6376, mmu-mir-6386, mmu-mir-6394, mmu-mir-6397, mmu-mir-6402, mmu-mir-6406, mmu-mir-6409, mmu-mir-6413, mmu-mir-6416, mmu-mir-6417, mmu-mir-6420, mmu-mir-6481, mmu-mir-6546, mmu-mir-670, mmu-mir-674, mmu-mir-675, mmu-mir-684-2, mmu-mir-688, mmu-mir-690, mmu-mir-6906, mmu-mir-692-3, mmu-mir-6923, mmu-mir-6924,
mmu-mir-6927, mmu-mir-6939, mmu-mir-6941, mmu-mir-695, mmu-mir-6957, mmu-mir-6969, mmu-mir-6973a, mmu-mir-6977, mmu-mir-6980, mmu-mir-6981, mmu-mir-6995, mmu-mir-7004, mmu-mir-7007, mmu-mir-701, mmu-mir-7011, mmu-mir-7012, mmu-mir-7025, mmu-mir-7040, mmu-mir-7044, mmu-mir-7047, mmu-mir-7055, mmu-mir-7059, mmu-mir-708, mmu-mir-7085, mmu-mir-7094-1,
mmu-mir-7094-2, mmu-mir-7117, mmu-mir-713, mmu-mir-718, mmu-mir-7214, mmu-mir-7216, mmu-mir-7226, mmu-mir-7227, mmu-mir-7233, mmu-mir-7239, mmu-mir-7240, mmu-mir-760, mmu-mir-762, mmu-mir-7654, mmu-mir-7656, mmu-mir-7658, mmu-mir-7668, mmu-mir-7671, mmu-mir-7678, mmu-mir-7681, mmu-mir-7683, mmu-mir-7686, mmu-mir-7687, mmu-mir-7688, mmu-mir-7b,
mmu-mir-804, mmu-mir-8091, mmu-mir-8096, mmu-mir-8099-1, mmu-mir-8105, mmu-mir-8109, mmu-mir-8110, mmu-mir-8111, mmu-mir-8113, mmu-mir-8120, mmu-mir-9-1, mmu-mir-9-2, mmu-mir-9-3, mmu-mir-92a-1, mmu-mir-93, mmu-mir-96, mmu-mir-9718, mmu-mir-9768, mmu-mir-9b-3

Level 2: binding at a promoter supported by high-throughput data (555):
mmu-mir-693 mmu-mir-7053 mmu-mir-5616 mmu-mir-181c mmu-mir-5134 mmu-mir-8108 mmu-mir-3076 mmu-mir-7674 mmu-mir-7650 mmu-mir-3066 mmu-mir-6922 mmu-mir-7220 mmu-mir-7021 mmu-mir-3092 mmu-mir-6986 mmu-mir-7000 mmu-mir-6936 mmu-mir-5710 mmu-mir-6920 mmu-mir-3098 mmu-mir-7032 mmu-mir-6974 mmu-mir-302b mmu-mir-301a mmu-mir-6988
mmu-mir-7022 mmu-mir-9769 mmu-mir-7659 mmu-mir-20b mmu-mir-7037 mmu-mir-15b mmu-mir-705 mmu-mir-7016 mmu-mir-5113 mmu-mir-677 mmu-mir-7652 mmu-mir-3081 mmu-mir-302a mmu-mir-702 mmu-mir-3101 mmu-mir-874 mmu-mir-5120 mmu-mir-5121 mmu-mir-3109 mmu-mir-193b mmu-mir-130b mmu-mir-7115 mmu-mir-8107 mmu-mir-3474 mmu-mir-335
mmu-mir-3112 mmu-mir-5122 mmu-mir-6968 mmu-mir-6967-2 mmu-mir-7057 mmu-mir-101b mmu-mir-698 mmu-mir-5133 mmu-mir-1190 mmu-mir-6979 mmu-mir-1291 mmu-mir-181d mmu-mir-5618 mmu-mir-1957a mmu-mir-6899 mmu-mir-140 mmu-mir-18b mmu-mir-687 mmu-mir-7079 mmu-mir-6908 mmu-mir-7069 mmu-mir-8101 mmu-mir-106a mmu-mir-7060 mmu-mir-6997
mmu-mir-686 mmu-mir-188 mmu-mir-5114 mmu-mir-7116 mmu-mir-367 mmu-mir-16-2 mmu-mir-6937 mmu-let-7d mmu-mir-6963 mmu-mir-503 mmu-mir-8118 mmu-mir-7673 mmu-mir-7084 mmu-mir-92b mmu-mir-340 mmu-mir-7005 mmu-mir-7010 mmu-mir-219b mmu-mir-6948 mmu-mir-6956 mmu-mir-8106 mmu-mir-6999 mmu-mir-378a mmu-mir-1968 mmu-mir-6966
mmu-mir-6919 mmu-mir-719 mmu-mir-7092 mmu-mir-3097 mmu-mir-7646 mmu-mir-5709 mmu-mir-3473g mmu-mir-7653 mmu-mir-704 mmu-mir-7039 mmu-mir-29c mmu-mir-879 mmu-mir-1896 mmu-mir-8094 mmu-mir-6516 mmu-mir-6931 mmu-mir-27b mmu-mir-1962 mmu-mir-103-1 mmu-mir-6996 mmu-mir-7009 mmu-mir-681 mmu-mir-139 mmu-mir-7073 mmu-let-7c-2
mmu-mir-351 mmu-mir-5617 mmu-mir-1927 mmu-mir-7238 mmu-mir-5116 mmu-mir-1249 mmu-mir-3064 mmu-mir-223 mmu-let-7b mmu-mir-1934 mmu-mir-1929 mmu-mir-6990 mmu-mir-7077 mmu-mir-1893 mmu-mir-6418 mmu-mir-5622 mmu-mir-486b mmu-mir-185 mmu-mir-1892 mmu-mir-26a-2 mmu-mir-100 mmu-mir-6965 mmu-mir-8112 mmu-mir-3473a mmu-mir-1949
mmu-mir-5046 mmu-mir-1955 mmu-mir-1951 mmu-mir-7002 mmu-mir-6917 mmu-mir-3061 mmu-mir-7051 mmu-let-7f-1 mmu-mir-6900 mmu-mir-3084-2 mmu-mir-5125 mmu-mir-29b-2 mmu-mir-6925 mmu-mir-7224 mmu-mir-5131 mmu-mir-6897 mmu-mir-6335 mmu-mir-146a mmu-mir-6935 mmu-mir-7087 mmu-mir-491 mmu-mir-7083 mmu-mir-6992 mmu-mir-6903 mmu-mir-3075
mmu-mir-5107 mmu-mir-15a mmu-mir-7033 mmu-mir-6909 mmu-let-7g mmu-mir-1966 mmu-mir-6955 mmu-mir-2137 mmu-mir-1958 mmu-mir-7666 mmu-mir-1964 mmu-mir-3062 mmu-mir-3060 mmu-mir-450a-2 mmu-mir-7067 mmu-mir-6391 mmu-mir-5100 mmu-mir-5624 mmu-mir-7074 mmu-mir-32 mmu-mir-6942 mmu-mir-1956 mmu-mir-203 mmu-let-7i mmu-mir-6392
mmu-mir-7052 mmu-mir-7647 mmu-mir-23b mmu-mir-767 mmu-mir-6989 mmu-mir-7014 mmu-mir-3082 mmu-mir-532 mmu-mir-6541 mmu-mir-7041 mmu-mir-6975 mmu-mir-7013 mmu-mir-7648 mmu-mir-7669 mmu-mir-7089 mmu-mir-6976 mmu-mir-7664 mmu-mir-193a mmu-mir-1b mmu-mir-8104 mmu-mir-5625 mmu-mir-700 mmu-mir-3618 mmu-mir-1967 mmu-mir-186
mmu-mir-2139 mmu-mir-143 mmu-mir-8116 mmu-mir-6403 mmu-mir-107 mmu-mir-7042 mmu-mir-6371 mmu-mir-6947 mmu-mir-7212 mmu-mir-6958 mmu-mir-7075 mmu-mir-6971 mmu-mir-6904 mmu-mir-7045 mmu-mir-365-1 mmu-mir-6998 mmu-mir-8092 mmu-mir-7017 mmu-mir-191 mmu-mir-7024 mmu-mir-1843b mmu-mir-6928 mmu-mir-24-2 mmu-mir-302d mmu-mir-8095
mmu-mir-5104 mmu-mir-1933 mmu-mir-29b-1 mmu-mir-5124a mmu-mir-6238 mmu-mir-5621 mmu-mir-7090 mmu-mir-1960 mmu-mir-3473f mmu-mir-706 mmu-mir-3971 mmu-mir-34b mmu-mir-3084-1 mmu-mir-7026 mmu-mir-6945 mmu-mir-6399 mmu-mir-6983 mmu-mir-148b mmu-mir-1947 mmu-mir-6905 mmu-mir-1942 mmu-mir-542 mmu-mir-30c-2 mmu-mir-6539 mmu-mir-320
mmu-mir-16-1 mmu-mir-6407 mmu-mir-147 mmu-mir-21a mmu-mir-7657 mmu-mir-7061 mmu-mir-455 mmu-mir-3069 mmu-mir-423 mmu-mir-149 mmu-mir-148a mmu-mir-6949 mmu-mir-98 mmu-mir-24-1 mmu-mir-6987 mmu-mir-466q mmu-mir-322 mmu-mir-6970 mmu-mir-7679 mmu-mir-199a-1 mmu-mir-8114 mmu-mir-7088 mmu-mir-302c mmu-mir-8100 mmu-mir-363
mmu-mir-5623 mmu-mir-6913 mmu-mir-7231 mmu-mir-6944 mmu-mir-6959 mmu-mir-5098 mmu-mir-449b mmu-mir-692-1 mmu-mir-361 mmu-mir-3535 mmu-mir-343 mmu-mir-6994 mmu-mir-7043 mmu-mir-6918 mmu-mir-1198 mmu-mir-1948 mmu-mir-5101 mmu-mir-7081 mmu-mir-7036a mmu-mir-8115 mmu-mir-7034 mmu-mir-6353 mmu-mir-6896 mmu-mir-8097 mmu-mir-181b-1
mmu-mir-3108 mmu-mir-150 mmu-let-7a-1 mmu-mir-5106 mmu-mir-7064 mmu-mir-7219 mmu-mir-7655 mmu-mir-5123 mmu-mir-6537 mmu-mir-6914 mmu-mir-7023 mmu-mir-6926 mmu-mir-7035 mmu-mir-6993 mmu-mir-652 mmu-mir-7663 mmu-mir-152 mmu-mir-711 mmu-mir-3572 mmu-mir-3154 mmu-mir-7082 mmu-mir-574 mmu-mir-7068 mmu-mir-7058 mmu-mir-30d
mmu-mir-8102 mmu-mir-7038 mmu-mir-7667 mmu-mir-1981 mmu-mir-6953 mmu-mir-3094 mmu-mir-128-1 mmu-mir-5130 mmu-mir-6954 mmu-let-7f-2 mmu-mir-425 mmu-mir-5619 mmu-mir-763 mmu-mir-151 mmu-mir-6901 mmu-let-7a-2 mmu-mir-6400 mmu-mir-207 mmu-mir-33 mmu-mir-7670 mmu-mir-6962 mmu-mir-330 mmu-mir-5132 mmu-mir-450a-1 mmu-mir-3113
mmu-mir-99b mmu-mir-546 mmu-mir-7235 mmu-mir-1943 mmu-mir-28a mmu-mir-6916 mmu-mir-7078 mmu-mir-7118 mmu-mir-8090 mmu-mir-30e mmu-mir-7008 mmu-mir-22 mmu-mir-6907 mmu-mir-7225 mmu-mir-6921 mmu-mir-8093 mmu-mir-6982 mmu-mir-6967-1 mmu-mir-7093 mmu-mir-7661 mmu-mir-19b-2 mmu-mir-103-2 mmu-mir-450b mmu-mir-23a mmu-mir-146b
mmu-mir-10b mmu-mir-6910 mmu-mir-1898 mmu-mir-6985 mmu-mir-7065 mmu-mir-7086 mmu-mir-345 mmu-mir-210 mmu-mir-7578 mmu-mir-744 mmu-mir-1839 mmu-mir-3087 mmu-mir-6538 mmu-mir-326 mmu-mir-7665 mmu-mir-214 mmu-let-7e mmu-mir-8119 mmu-mir-504 mmu-mir-678 mmu-mir-1938 mmu-mir-6932 mmu-mir-6405 mmu-mir-7020 mmu-mir-218-2
mmu-mir-6940 mmu-mir-877 mmu-mir-449a mmu-mir-125a mmu-mir-6934 mmu-mir-1191a mmu-mir-7243 mmu-mir-761 mmu-mir-6964 mmu-mir-7028 mmu-mir-7080 mmu-mir-7018 mmu-mir-145a mmu-mir-362 mmu-mir-3473e mmu-mir-721 mmu-mir-6540 mmu-mir-1306 mmu-mir-592 mmu-mir-7a-1 mmu-mir-7015 mmu-mir-1930 mmu-mir-7036b mmu-mir-6973b mmu-mir-707
mmu-mir-7050 mmu-mir-199b mmu-mir-6984 mmu-mir-27a mmu-mir-7237 mmu-mir-697 mmu-mir-1894 mmu-mir-3103 mmu-mir-1982 mmu-mir-6898 mmu-mir-6359 mmu-mir-7672 mmu-mir-664 mmu-mir-219a-2 mmu-mir-6769b mmu-mir-3067 mmu-mir-181a-1 mmu-mir-153 mmu-mir-3473d mmu-mir-3620 mmu-mir-7006 mmu-mir-6374 mmu-mir-339 mmu-mir-1843a mmu-mir-7031
mmu-mir-7660 mmu-mir-671 mmu-mir-199a-2 mmu-mir-7048 mmu-mir-449c mmu-mir-30a mmu-mir-6387 mmu-mir-324 mmu-mir-6991 mmu-mir-7676-1 mmu-mir-6915 mmu-mir-8098 mmu-mir-7119 mmu-mir-6960 mmu-mir-6943 mmu-mir-709 mmu-mir-7675 mmu-mir-6912 mmu-mir-331 mmu-mir-7049 mmu-mir-301b mmu-mir-155 mmu-mir-501 mmu-mir-7662 mmu-mir-219c
mmu-mir-7236 mmu-mir-92a-2 mmu-mir-2861 mmu-mir-872 mmu-mir-6938 mmu-mir-3091 mmu-mir-694 mmu-mir-3106 mmu-mir-1936 mmu-mir-6946 mmu-mir-3095 mmu-mir-29a mmu-mir-26b mmu-mir-7019 mmu-mir-3058 mmu-mir-505 mmu-mir-3068 mmu-mir-350 mmu-mir-5103 mmu-mir-7001 mmu-mir-3057 mmu-mir-7063 mmu-mir-7676-2 mmu-mir-31 mmu-mir-7054
mmu-mir-6911 mmu-mir-6933 mmu-mir-7651 mmu-mir-105 mmu-mir-1931 mmu-mir-3547 mmu-mir-5128 mmu-mir-1192 mmu-mir-3960 mmu-mir-30c-1 mmu-mir-7056 mmu-mir-6929 mmu-mir-6961 mmu-mir-34c mmu-mir-7071 mmu-mir-7682 mmu-mir-3569 mmu-mir-7030 mmu-mir-7677 mmu-mir-7003 mmu-mir-500 mmu-mir-3077 mmu-mir-6978 mmu-mir-6952 mmu-mir-1950
mmu-mir-672 mmu-mir-6951 mmu-mir-7027 mmu-mir-6930 mmu-mir-342
